# OUTER DYNEIN ARM

Organism: Homo sapiens
Source: Enrichr library COMPARTMENTS Curated 2025
Set type: proteins located in a subcellular compartment
Resource: https://compartments.jensenlab.org/Search

Genes (9):
- DNAI2 (dynein axonemal intermediate chain 2)
- NME8 (NME/NM23 family member 8)
- CFAP70 (cilia and flagella associated protein 70)
- DNAH8 (dynein axonemal heavy chain 8)
- DNAH5 (dynein axonemal heavy chain 5)
- DNAL1 (dynein axonemal light chain 1)
- DNAI1 (dynein axonemal intermediate chain 1)
- DNAH17 (dynein axonemal heavy chain 17)
- ODAD1 (outer dynein arm docking complex subunit 1)
